Organism: Homo sapiens
Source: Probes & Drugs

Targets (6):
- RORC (RAR related orphan receptor C): biochemical pActivity 4.95
- MAPT (microtubule associated protein tau): biochemical pActivity 5.0
- CYP1A2 (cytochrome P450 family 1 subfamily A member 2): biochemical pActivity 5.15
- TGR: biochemical pActivity 4.75
- CYP2C19 (cytochrome P450 family 2 subfamily C member 19): biochemical pActivity 4.8
- CYP2C9 (cytochrome P450 family 2 subfamily C member 9): biochemical pActivity 4.65

Compound: PD233278
